# Monocytic leukemia

Organism: Homo sapiens
Source: DisGeNET, all sources
Class: Neoplastic Process

Score below 0.1, mostly text-mined (71):
KAT6A, IL1B, TNF, KMT2A, RUNX1, MLLT10, BCL2L1, CALM1, CALM2, CALM3, CD34, CDKN1A, CEBPA, CREBBP, CSF1, CSF1R, CSF2, CYBB, DLD, EGR1, EIF4E, ERG, ETS1, F3, FANCB,
FLT3, FOS, GATA1, HIF1A, HLA-DMB, HMGB1, HOXA9, ICAM1, IDH1, IL2RA, CXCL8, ITGAL, KIT, LEP, MPP1, MUC1, NPM1, P4HB, ABCB1, PSMD12, PTPN11, OPN1LW, S100A9, FSCN1, TGFB1,
THBD, TLR4, TNFRSF1A, VCAM1, WT1, PICALM, PIK3R3, SOCS1, BCL10, SNAP91, LILRB4, POLG2, KLRK1, TBC1D9, MACROD1, PAG1, SLC12A9, PCBP4, H3P44, MIR223, KLRC4-KLRK1

UMLS: C0598894
